Organism: Homo sapiens
Source: miEAA, miRTarBase mature

microRNAs (5):
hsa-miR-92a-3p, hsa-miR-23b-3p, hsa-miR-877-3p, hsa-miR-1226-3p, hsa-miR-96-5p

microRNA set: ITPR3
